Phenotype: growth cone filopodium
Species: Drosophila melanogaster
Database: FlyBase phenotype annotations (phenotypic class, or the anatomical structure affected)

Genes whose perturbation gives this phenotype (5):
- Liprin-alpha (Liprin-alpha): Liprin-α<E> (pupal stage, somatic clone) PMID:31353313
- trio (trio): trio<3> (pupal stage, somatic clone) PMID:31353313
- Efa6 (Exchange factor for Arf 6): Efa6<GX6w-> (embryonic stage) PMID:31718774
- Lar (Leukocyte-antigen-related-like): Lar<2127> (pupal stage, somatic clone) PMID:31353313
- RhoGAP100F (Rho GTPase activating protein at 100F): RhoGAP100F<w46> (pupal stage, somatic clone) PMID:31353313
